Organism: Mus musculus
Source: miEAA, miRTarBase mature

microRNAs (11):
- mmu-miR-190a-5p
- mmu-miR-1912-3p
- mmu-miR-301b-3p
- mmu-miR-33-5p
- mmu-miR-340-5p
- mmu-miR-466d-5p
- mmu-miR-466i-5p
- mmu-miR-466k
- mmu-miR-466l-5p
- mmu-miR-669g
- mmu-miR-9-5p

microRNA set: Cntn3
